HNMT
Homo sapiens, Harmonizome dataset Pathway Commons Protein-Protein Interactions

histamine N-methyltransferase. In mammals, histamine is metabolized by two major pathways: N(tau)-methylation via histamine N-methyltransferase and oxidative deamination via diamine oxidase. This gene encodes the first enzyme which is found in the cytosol and uses S-adenosyl-L-methionine as the methyl donor. In the mammalian brain, the neurotransmitter activity of histamine is controlled by N(tau)-methylation as diamine oxidase is not found in the central nervous system. A common genetic polymorphism affects the activity levels of this gene product in red blood cells. Multiple alternatively spliced transcript variants that encode different proteins have been found for this gene. [provided by RefSeq, Jul 2008] (NCBI Entrez Gene Database, 3176)

Link: http://www.ncbi.nlm.nih.gov/gene/3176
Set type: interacting protein
Association: protein-protein associations from low-throughput or high-throughput protein-protein interaction data
Measurement: association by data aggregation

Genes (8):
- DSP (desmoplakin)
- TERF1 (telomeric repeat binding factor 1)
- HNF1A (HNF1 homeobox A)
- HNF4A (hepatocyte nuclear factor 4 alpha)
- CAMK2D (calcium/calmodulin dependent protein kinase II delta)
- TINF2 (TERF1 interacting nuclear factor 2)
- ONECUT1 (one cut homeobox 1)
- POT1 (protection of telomeres 1)
